# PITX3 (paired like homeodomain 3)

Organism: Homo sapiens
Source: TFLink, small-scale evidence

Targets (4):
- TH (tyrosine hydroxylase): inferred by curator [TRRUST]; PMID 22223473, 29087512
- MIPEP (mitochondrial intermediate peptidase): inferred by curator [TRRUST]; PMID 29087512, 21698120
- MIP (major intrinsic protein of lens fiber): inferred by curator [TRRUST]; PMID 29087512, 21698120
- MAFIP (MAFF interacting protein): inferred by curator [TRRUST]; PMID 29087512, 21698120
